Organism: Homo sapiens
Source: ChEA3 tissue library, muscle
Content: genes co-expressed with the factor in samples of this tissue

Co-expressed genes (300):
NHSL2, TCF4, ELMO1, GRK3, KMT2E, NOVA1, NIPBL, PLEKHG1, PLEKHH2, GARNL3, PDS5B, TET2, EBF1, PLXDC2, NFIB, GAS7, RNF19A, THBS4, UTRN, KMT2A, STARD9, BPTF, AGO3, ZNF704, BRAF,
RUNX1T1, TLL1, PREX2, SETD2, TENM1, NKTR, MRC1, MDM4, STAB1, LYST, MKLN1, LYVE1, MYCBP2, NAIP, ZBTB37, SP1, ZNF292, BAZ2B, NFAT5, BOC, SSBP2, KAT6A, TACR1, SEMA6A, SYNE3,
CHD9, TTC28, DICER1, ARHGAP26, THSD7A, NF1, ZFHX4, ATAD2B, DCHS2, HMBOX1, ZNF521, FAT4, MON2, MS4A7, PHIP, ANKRD36B, NCOA2, MAST4, AFF3, ARID2, PECAM1, CHRDL1, FCGR2C, CBLB, DMTF1,
NFIA, NBPF9, ALMS1, POGZ, PLD1, LVRN, LRCH3, PIAS1, FAM13A, ABCA6, CSF1R, CILP, NR2C2, SIN3A, DOCK8, KLB, MS4A6A, CD163, PDE3B, MRTFB, YES1P1, PHC3, ZNF264, VPS13B, USP34,
SLC16A7, ADAM22, SON, ANKRD36, WDFY3, NSD3, HECTD4, TNXB, SMAD2, LIFR, SCAF11, CYBB, ZMAT1, ANKRD36C, ANGPT2, MGA, FAM135A, DGKH, LRIG2, DMXL2, ARID1B, SOX10, ANKRD17, MYO9A, FZD4,
SNRK, SOX5, CSRNP3, TGFBR3, CD84, POU2F1, EFCAB13, ZBTB10, ADAMTS9, NRXN1, REPS2, ADGRG2, CRYBG3, DLG2, MBD5, INO80D, DENND4C, COL24A1, CDO1, MLLT10, C1QTNF7, PLCE1, ZFYVE16, WSCD2, EP300,
MEOX2, DOCK9, PDE8B, SYNRG, PBX1, IL17RD, IL10RA, ZNF141, MAGI3, AAK1, DNM3, KMT2C, PIK3R1, NBEA, MCTP1, HELZ, ZNF385D, PTBP2, CNTRL, SLC19A3, ASH1L, DGKE, BDP1, KANSL1, LRRTM2,
JMJD1C, LATS1, RSF1, AKAP11, PTPRS, PIK3CG, ANKRD12, CROCCP3, CHD2, SFRP2, FBXL20, SCARA5, NTRK2, RBMS3, AKNA, ATRX, NCKAP1L, FOXP1, NOTCH2NLA, EPB41L4A, ARAP2, ITPR2, PUM2, DOCK2, RFX3,
LRP6, RREB1, AP000769.1, BOD1L1, DMXL1, SBF2, DDX6, ADCYAP1R1, ZC3H11A, ZNF8, SENP6, RIMKLB, SASH1, PAN3, SHOC1, HAVCR2, OGT, CREB5, EBF2, SRGAP3, CALCRL, MARCHF1, SPATA6, SPARCL1, ENPP6,
RBM5, LRCH1, EPB41L3, SREK1, STEAP4, PDZD2, VAV1, ATF7IP, PHF3, CD93, ZFP14, NBPF19, MED13L, WDFY4, CYTH4, ST8SIA1, CPLANE1, CNOT6L, ZNF154, PRRC2C, RNF144A, ZNF483, CHD7, RGS6, SYNE1,
NCBP3, GPAM, TMOD2, ATXN2, ZNF445, LAIR1, ZNF814, LRBA, SIK2, HIVEP1, CHL1, UBR5, ZMYM2, CDHR3, FLRT2, ABCA8, DOC2B, C2CD5, RFTN2, SETD5, ETV6, TAF1, COBLL1, ZNF638, AKAP13,
MAGI2, ZNF652, PPIAP10, BRWD1, GABRE, ZNF83, PTPRC, DUSP16, PLP1, FCGR2B, ARID4B, ELK4, SLCO2B1, TNRC6B, NCOR1, SPRY1, SMG1P3, BLTP1, MYO5C, GALNT16, SMG1, SHPRH, DENND4A, DPT, FAM184A

Transcription factor: TSHZ2 (teashirt zinc finger homeobox 2)
